Kinase: CDK11A (cyclin dependent kinase 11A)
Species: Homo sapiens
Database: KEA3, ARCHS4.coexp library
Content: genes co-expressed with the kinase across public RNA-seq samples

Co-expressed genes (300):
GTF2F1, LENG8, TBC1D28, RERE, GOLGA8UP, TTLL8, GOLGA6L22, POLR1HASP, GOLGA6L2, FCN1, PRSS37, GTF2IP2, ZFC3H1, BOD1L2, TP53I13, ZNF513, GOLGA8F, STPG3, TEX38, MTRNR2L11, ASPDH, ANKRD54P1, CCDC63, ZMYND15, SF1,
SPATA31D3, CSNK1G2, H2AP, ACKR5, TSSK6, SPANXN5, CST8, FAM153A, CCDC136, TSPAN16, GTF2IP20, MTPAP, EIF4BP8, SPMIP9, SUN5, SAXO1, GOLGA6D, ANKRD53, DUSP21, NUP210P1, TNP2, TBC1D3P1, CDK11B, KIF2B, TBC1D3,
SLC25A1P3, VCY, HCN4, GOLGA6L7, TBC1D3H, ELOA2, ZCCHC13, ODF2, TTLL6, LRRC37A3, SPATA31E1, TPTE2, SPDYE10, BTBD19, SORBS3, TRIM11, NT5DC4, CCDC116, FAM238B, ACTL7B, TRIM42, FNDC8, SPATA31A1, RNF148, NSUN4,
PRR30, AKAP4, HOMER2P1, PPP1R2C, SRRM5, ACSBG2, SPEM1, SPATA31C2, SLC6A10P, ZNF628, TBC1D26, TMEM31, TSSK1B, GOLGA8T, EVX2, GARIN6, VN1R32P, CCT8L2, FUNDC2P2, TTC7A, GOLGA6A, NEFHP1, FAM186A, GOLGA6L17P, CCDC9,
SPATA31D1, ZBTB47, FAM187B, PRSS58, SPATA32, PRNT, CABS1, GOLGA8G, TESK1, NPIPB6, OR2H1, PRM1, PHF1, RNASE11, GTF2IP12, AKAP1, SPATA19, LRRC37A9P, PCSK4, PHOSPHO1, CCDC196, SPATA31F2P, TMEM191A, SPPL2C, TBC1D29P,
OR5E1P, SPATA31C1, PGK2, TBC1D3I, SPANXN1, ZC3H18, TMPRSS4, ZFP91-CNTF, CIMAP1D, ODF1, PFN3, CCDC188, SSMEM1, CCDC185, RNF133, MROH7, GOLGA6L5P, IGSF9, LRTM3, CLASRP, FAM90A1, TMEM191B, UBL4B, CLK2P1, GOLGA2P6,
CEP152, PHB1P17, MARCHF10, TCP11, NT5C1B-RDH14, WDR93, LRRC52, ZC3H10, DCAF1, GOLGA8K, TNP1, CPAP, SPACA3, DRICH1, POU2AF1, MS4A14, LRRIQ4, GARIN3, GTSF1L, MROH5, DNAJC4, VCY1B, TSSK2, VCX3B, DNAJB3P,
UBQLN3, EVX1, HSPA1L, LRRC74A, SOX30, NUPR1, DBIL5P, SPATA31A3, UBQLNL, TP53TG3HP, TBC1D3P2, RSRC2, CABYR, TSSK3, TSKS, USP6, GARIN1A, TXNDC2, ACTRT2, GOLGA6L9, GIGYF2, NT5C1B, CCDC187, HLA-V, PRM3,
LMNTD2, FAM217A, FHAD1, SPATA3, CLPB, SPZ1, PPP1R12C, RARA, CFAP144P1, RPL31P57, FBF1, TBC1D3G, RPL7AP13, AGAP13P, SMKR1, IRGC, ISG20L2, SLFNL1, MYH7B, TMCO5B, SPATA31F1, GOLGA6C, OR7E156P, ZDHHC19, SH3GL3,
LRCH4, SPDYE1, IZUMO4, ST6GALNAC2, SPATC1, DNAAF3, GARIN4, CBY2, RPL12P3, GOLGA6B, P4HA2, UBE2U, H1-7, TBC1D3K, CTAGE1, NUPR2, MEX3B, HLA-F, ACTRT1, SPATA31A5, HNRNPLP2, CYLC1, HSFY1P1, DNAJA1P5, CEP164,
GARIN5B, GOLGA6L6, RPL14, LPIN1, PRM2, SMCP, PROCA1, LINC01347, ADAM6, SNX33P1, GARIN2, GOLGA2P9, OR11K1P, TBC1D3B, SPATA31A6, RTP5, LELP1, AXDND1, NPIPB4, FSCB, RGS22, GOLGA6L4, ADAP1, CYLC2, DUSP15,
GARIN1B, ALMS1, RNF151, H1-9P, DNAJB8, TBC1D3F, SPATA31D5P, TPPP2, ETNK2, BPIFA3, TEKT5, TMEM191C, CALR3, LRRC37A6P, FBRS, RSPH10B2, TPD52L3, HOMER2P2, GOLGA6L10, GOLGA6L3P, ACTL7A, SPATA12, AP2A1, GOLGA8O, DCDC2C
